Organism: Homo sapiens
Source: DIANA-TarBase v9

Targets supported by HITS-CLIP (129):
CDC37L1, RASA1, SPTAN1, MAP1B, HUWE1, USP53, TMF1, GIGYF1, SKP1, SHC1, AKAP12, RBM39, PHAX, CD44, ZBED1, LARP1, HCFC1, PCDHA10, BCL11A, UBR4, PCDHA1, SLC44A1, PDS5A, MYH9, CHN1,
SP4, PTK7, ENSG00000272772, DOCK4, CDH11, TRIO, LAMC1, ETFBKMT, ENSG00000276418, PCDHA4, HSP90AB1, GOLM2, FZD3, CASK, PCDHA5, SMC3, CACTIN, KRT8, TBC1D9, GPATCH8, PTPRN, PCDHA7, CPLX3, DDB1, KCNMA1,
SP1, AFF4, NRBF2, ADCY5, DST, PRRC2B, HSPA13, KALRN, B2M, RNF139, SH3PXD2A, REV3L, RPN2, PCDHA2, WDR47, PCDHA6, RBM33, ROBO1, MRPS28, PPP1R9A, GNAS, PCDHA13, PCDHAC2, PCDHA9, SH3RF1,
RAD54L2, EFNB2, SLC8A1, KDM5B, THBS1, PCDHA11, FOXP4, PCDHA8, KLHL11, RACK1, LTAP1, DACT1, EEF2, PCDHA12, VPS37B, SLC38A9, GSK3B, ID4, PALS1, SETDB1, ENSG00000291303, JAZF1, DAPK3, XPOT, ZFHX3,
ARFGEF3, ARHGDIA, ABI2, JUN, ARID1A, DCTN4, PCDH11X, MED13L, HECTD1, PALLD, DAP, JAK1, FOXN3, GSN, PDGFC, NSA2, PCSK5, LRRC7, KCTD12, PCDHA3, PKN2, CHST10, SYNRG, SGSM2, KDM3B,
BACH2, ADGRB2, LRP1B, PCDHAC1

Targets supported by HITS-CLIP, PAR-CLIP (1):
GLYR1

Targets supported by PAR-CLIP (56):
BNC2, ADK, STRN3, RIPK2, MAP3K1, MT-CO1, NACC1, HNRNPH1, INSR, CDKN3, SYNE2, RPS6KB1, HGF, ATF1, RB1, CUL7, PPP1R12A, AP1G1, PSMA4, SPRY2, TRIP11, MT-ND4, HNRNPDL, ZFAND5, ZNF281,
FBXO28, MYO3A, CD47, RPAP3, SUCO, PPP6R3, PAPOLA, PCBP2, NFIB, TOP1, ZBTB18, WDR26, NME1, UBE2D2, ZBTB43, PTCH1, MLLT3, ADAM10, HDAC9, POGZ, SNX8, TNRC6B, ZNF75A, XPO7, KDM5C,
ZMYM2, CASP3, KLHL15, MIER3, NCBP3, GNAI2

Targets supported by qCLASH (5):
TFDP1, LRBA, GAPDH, RPL14, PEBP1

microRNA: hsa-miR-502-5p
